# neuropeptide receptor binding

Organism: Danio rerio
Source: Gene Ontology annotations
Aspect: molecular function
Evidence codes: IBA biological aspect of ancestor

Binding to a neuropeptide receptor.

Genes annotated directly (1):
- nts (neurotensin): enables, IBA

Further genes annotated to more specific terms (16):
- agrp (agouti related neuropeptide)
- apela (apelin receptor early endogenous ligand)
- apln (apelin)
- edn2 (endothelin 2)
- gal (galanin and GMAP prepropeptide)
- mrap (melanocortin 2 receptor accessory protein)
- mrap2a (melanocortin 2 receptor accessory protein 2a)
- mrap2b (melanocortin 2 receptor accessory protein 2b)
- nmba (neuromedin Ba)
- nmu (neuromedin U)
- npy (neuropeptide Y)
- pyya (peptide YYa)
- pyyb (peptide YYb)
- qrfp (pyroglutamylated RFamide peptide)
- si:ch211-202p1.5 (si:ch211-202p1.5)
- spx (spexin hormone)

Identifier: GO:0071855
Parent terms: is a G protein-coupled receptor binding
Child terms with annotated genes: apelin receptor binding (2); bombesin receptor binding (3); galanin receptor binding (2); melanocortin receptor binding (4); neuropeptide Y receptor binding (3); orexigenic neuropeptide QRFP receptor binding (1); neuromedin U receptor binding (1)
